Pathway: Hedgehog
Species: Homo sapiens
Database: NetPath, Enrichment Map gene sets

Genes (21):
- MED1 (mediator complex subunit 1)
- DYRK1A (dual specificity tyrosine phosphorylation regulated kinase 1A)
- SUFU (SUFU negative regulator of hedgehog signaling)
- ARRB2 (arrestin beta 2)
- PTCH2 (patched 2)
- HHIP (hedgehog interacting protein)
- IHH (Indian hedgehog signaling molecule)
- CCNB1 (cyclin B1)
- DHH (desert hedgehog signaling molecule)
- PTCH1 (patched 1)
- BOC (BOC cell adhesion associated, oncogene regulated)
- SAP18 (Sin3A associated protein 18)
- CDK8 (cyclin dependent kinase 8)
- MED23 (mediator complex subunit 23)
- MED12 (mediator complex subunit 12)
- GRK2 (G protein-coupled receptor kinase 2)
- HEL2
- KIF7 (kinesin family member 7)
- MED6 (mediator complex subunit 6)
- GAS1 (growth arrest specific 1)
- KIF27 (kinesin family member 27)
